Organism: Candida tropicalis MYA-3404
Source: Gene Ontology annotations
Aspect: cellular component
Evidence codes: IEA electronic annotation

Genes annotated directly (1):
- CAC2 (Cac2p): part of, IEA

GO term: CAF-1 complex
A conserved heterotrimeric protein complex that promotes histone H3 and H4 deposition onto newly synthesized DNA during replication or DNA repair; specifically facilitates replication-dependent nucleosome assembly with the major histone H3 (H3.1). In many species the CAF-1 subunits are designated p150, p60, and p48.
Identifier: GO:0033186
Synonyms: chromatin assembly factor 1 complex
Parent terms: is a protein-containing complex
